Organism: Drosophila melanogaster
Source: Alliance of Genome Resources disease annotations
Evidence codes: IEA electronic annotation

Associated genes (2):
- SPoCk (Secretory Pathway Calcium atpase): implicated via orthology, IEA based on ATP2C1 (Hsa), Atp2c1 (Mmu), PMR1 (Sce)
- PMCA (plasma membrane calcium ATPase): implicated via orthology, IEA based on PMC1 (Sce)

Disease: Hailey-Hailey disease
A pemphigus that is characterized by recurring blistering most commonly occurring in the folds of the skin, particularly the groin and axillary regions, and has material basis in mutations in the ATP2C1 gene that result in loss of adhesion within the skin. Other sites of the body, such as the neck, perianal, and submammary regions, may likewise be affected.
Identifier: DOID:0050429
Synonyms: ATP2C1-RELATED CONDITION; ATP2C1-RELATED DISORDERS; BCPM; benign chronic pemphigus; benign familial pemphigus; familial benign chronic pemphigus
Parent terms: is a autosomal dominant disease; is a Genetic Skin Diseases; is a pemphigus
